PDLIM7
Homo sapiens, Enrichr library BioPlex 2017

Set type: proteins that physically interact with the named protein or belong to its complex
Resource: http://bioplex.hms.harvard.edu/

Genes (20):
- LIMD1 (LIM domain containing 1)
- LPP (LIM domain containing preferred translocation partner in lipoma)
- BAG3 (BAG cochaperone 3)
- PTPN14 (protein tyrosine phosphatase non-receptor type 14)
- LPXN (leupaxin)
- ZCCHC7 (zinc finger CCHC-type containing 7)
- ETV7 (ETS variant transcription factor 7)
- TRIP6 (thyroid hormone receptor interactor 6)
- IKZF5 (IKAROS family zinc finger 5)
- SLFN12 (schlafen family member 12)
- ZNF576 (zinc finger protein 576)
- PRICKLE3 (prickle planar cell polarity protein 3)
- RPGR (retinitis pigmentosa GTPase regulator)
- NFATC2IP (nuclear factor of activated T cells 2 interacting protein)
- ZBTB10 (zinc finger and BTB domain containing 10)
- THRB (thyroid hormone receptor beta)
- RGS3 (regulator of G protein signaling 3)
- SYT11 (synaptotagmin 11)
- PDLIM5 (PDZ and LIM domain 5)
- FHL5 (four and a half LIM domains 5)
